# DNA-binding transcription factor activity, RNA polymerase II-specific

Organism: Bos taurus
Source: Gene Ontology annotations
Aspect: molecular function
Evidence codes: IBA biological aspect of ancestor; IEA electronic annotation; ISS sequence or structural similarity

A DNA-binding transcription factor activity that modulates the transcription of specific gene sets transcribed by RNA polymerase II.

Genes annotated directly (7):
- FOSL2 (FOS like 2, AP-1 transcription factor subunit): contributes to, IEA | enables, IBA
- STAT3 (signal transducer and activator of transcription 3): enables, IBA; IEA; ISS
- POU1F1 (POU class 1 homeobox 1): enables, IEA; IBA; ISS
- NFIB (nuclear factor I B): enables, ISS; IBA
- TP53 (tumor protein p53): enables, ISS; IBA
- TFAP2A (transcription factor AP-2 alpha): enables, ISS
- IRF1 (interferon regulatory factor 1): enables, IBA; IEA; ISS

Genes annotated directly: enables, IEA; IBA (118):
- ALX3 (ALX homeobox 3)
- ARX (aristaless related homeobox)
- BARHL1 (BarH like homeobox 1)
- BARHL2 (BarH like homeobox 2)
- BARX1 (BARX homeobox 1)
- BSX (brain specific homeobox)
- CEBPA (CCAAT enhancer binding protein alpha)
- CREB3 (cAMP responsive element binding protein 3)
- CRX (cone-rod homeobox)
- CUX2 (cut like homeobox 2)
- DLX2 (distal-less homeobox 2)
- DMBX1 (diencephalon/mesencephalon homeobox 1)
- DRGX (dorsal root ganglia homeobox)
- EMX1 (empty spiracles homeobox 1)
- EMX2 (empty spiracles homeobox 2)
- EN1 (engrailed homeobox 1)
- EN2 (engrailed homeobox 2)
- ESX1 (ESX homeobox 1)
- EVX1 (even-skipped homeobox 1)
- EVX2 (even-skipped homeobox 2)
- GATA2 (GATA binding protein 2)
- GATA4 (GATA binding protein 4)
- GATA5 (GATA binding protein 5)
- GBX1 (gastrulation brain homeobox 1)
- GBX2 (gastrulation brain homeobox 2)
- GSC2 (goosecoid homeobox 2)
- GSX2 (GS homeobox 2)
- HES1 (hes family bHLH transcription factor 1)
- HEY1 (hes related family bHLH transcription factor with YRPW motif 1)
- HEYL (hes related family bHLH transcription factor with YRPW motif like)
- HIF1A (hypoxia inducible factor 1 subunit alpha)
- HINFP (histone H4 transcription factor)
- HMX1 (H6 family homeobox 1)
- HMX2 (H6 family homeobox 2)
- HMX3 (H6 family homeobox 3)
- HOXA1 (homeobox A1)
- HOXA11 (homeobox A11)
- HOXA13 (homeobox A13)
- HOXA2 (homeobox A2)
- HOXA3 (homeobox A3)
- HOXA5 (homeobox A5)
- HOXA7 (homeobox A7)
- HOXB1 (homeobox B1)
- HOXB13 (homeobox B13)
- HOXB2 (homeobox B2)
- HOXB4 (homeobox B4)
- HOXB5 (homeobox B5)
- HOXB7 (homeobox B7)
- HOXB8 (homeobox B8)
- HOXC10 (homeobox C10)
- HOXC11 (homeobox C11)
- HOXC5 (homeobox C5)
- HOXC6 (homeobox C6)
- HOXC8 (homeobox C8)
- HOXD1 (homeobox D1)
- HOXD11 (homeobox D11)
- HOXD13 (homeobox D13)
- HOXD3 (homeobox D3)
- ISX (intestine specific homeobox)
- LBX1 (ladybird homeobox 1)
- LHX2 (LIM homeobox 2)
- LHX4 (LIM homeobox 4)
- LHX6 (LIM homeobox 6)
- LHX8 (LIM homeobox 8)
- LHX9 (LIM homeobox 9)
- LMX1A (LIM homeobox transcription factor 1 alpha)
- LMX1B (LIM homeobox transcription factor 1 beta)
- LOC536229 (paired box protein Pax-7)
- LYL1 (LYL1 basic helix-loop-helix family member)
- MIXL1 (Mix paired-like homeobox)
- MSX1 (msh homeobox 1)
- MSX2 (msh homeobox 2)
- NANOG (Nanog homeobox)
- NHLH2 (nescient helix-loop-helix 2)
- NKX1-1 (NK1 homeobox 1)
- NKX1-2 (NK1 homeobox 2)
- NKX2-2 (NK2 homeobox 2)
- NKX2-4 (NK2 homeobox 4)
- NKX2-6 (NK2 homeobox 6)
- NKX2-8 (NK2 homeobox 8)
- NKX3-2 (NK3 homeobox 2)
- NKX6-1 (NK6 homeobox 1)
- NKX6-3 (NK6 homeobox 3)
- OTX1 (orthodenticle homeobox 1)
- OTX2 (orthodenticle homeobox 2)
- PAX3 (paired box 3)
- PAX6 (paired box 6)
- PDX1 (pancreatic and duodenal homeobox 1)
- PHOX2A (paired like homeobox 2A)
- PHOX2B (paired like homeobox 2B)
- PITX1 (paired like homeodomain 1)
- PITX3 (paired like homeodomain 3)
- POU2F3 (POU class 2 homeobox 3)
- POU3F3 (POU class 3 homeobox 3)
- POU4F1 (POU class 4 homeobox 1)
- POU4F2 (POU class 4 homeobox 2)
- POU4F3 (POU class 4 homeobox 3)
- POU5F1 (POU class 5 homeobox 1)
- PROP1 (PROP paired-like homeobox 1)
- PRRX2 (paired related homeobox 2)
- RAX (retina and anterior neural fold homeobox)
- RAX2 (retina and anterior neural fold homeobox 2)
- SHOX (SHOX homeobox)
- SHOX2 (SHOX homeobox 2)
- SIX1 (SIX homeobox 1)
- SIX2 (SIX homeobox 2)
- SIX4 (SIX homeobox 4)
- SIX5 (SIX homeobox 5)
- SRF (serum response factor)
- TAL1 (TAL bHLH transcription factor 1, erythroid differentiation factor)
- TLX1 (T cell leukemia homeobox 1)
- TLX3 (T cell leukemia homeobox 3)
- TWIST1 (twist family bHLH transcription factor 1)
- VAX1 (ventral anterior homeobox 1)
- VAX2 (ventral anterior homeobox 2)
- ZFHX2 (zinc finger homeobox 2)
- ZFHX3 (zinc finger homeobox 3)
- ZFHX4 (zinc finger homeobox 4)

Genes annotated directly: enables, IBA (347):
A0A3Q1MFN8, ARNT, ASCL2, ASCL3, ASCL4, ATF1, ATF3, ATF7, ATMIN, ATOH7, BACH1, BACH2, BATF, BATF2, BATF3, BHLHA15, BHLHA9, BHLHE23, CARF, CC2D1B, CDC5L, CEBPD, CEBPE, CEBPG, CREB1,
CREB3L1, CREB3L3, CREB3L4, CREM, CSRNP1, CSRNP2, CSRNP3, DBP, DEAF1, DMRT1, DMRT2, DMRTA1, DMRTA2, DMTF1, E1BMR6, E2F3, E2F4, E2F5, E2F6, E2F7, E2F8, EBF2, EBF3, EGR1, EGR4,
EHF, ELF1, ELF4, ELF5, EOMES, ERF, ERFL, ETS2, ETV1, ETV3L, ETV4, F1MBT9, F1MNS7, F1N3X9, FERD3L, FEV, FEZF2, FLI1, FOS, FOSL1, FOXA2, FOXA3, FOXB1, FOXB2, FOXD2,
FOXD3, FOXD4, FOXE3, FOXF1, FOXF2, FOXI2, FOXJ1, FOXK2, FOXL1, FOXL2, FOXN1, FOXO1, FOXO3, FOXQ1, G3N369, GATA1, GATAD2A, GLI2, GLI3, GLIS1, GLIS2, HAND2, HBP1, HDX, HELT,
HES2, HES4, HIF3A, HIVEP1, HIVEP2, HIVEP3, HLF, HNF1A, HOMEZ, IRF6, IRF8, JUNB, JUND, KLF14, KLF16, KLF17, KLF9, LBX2, LOC100141128, LOC104968476, LOC104970105, LOC112441491, LOC112442214, LOC132342105, LOC132342110,
LOC132344128, LOC509810, LOC618409, LOC618456, LOC787287, MAF, MAFA, MAFF, MAFG, MAFK, MEF2B, MESP1, MESP2, MNT, MSC, MSGN1, MXD1, MXD3, MYB, MYBL1, MYCL, MYCN, MYF5, MYF6, MYOD1,
MYOG, MYPOP, MYT1, MZF1, NEUROD1, NEUROD2, NEUROD4, NEUROD6, NEUROG1, NEUROG2, NEUROG3, NFATC1, NFATC2, NFE2, NFE2L1, NFE2L2, NFKB1, NFX1, NFXL1, NFYA, NFYB, NFYC, NKX6-2, NOBOX, NOTO,
NPAS1, NRL, OLIG1, ONECUT1, ONECUT3, OSR1, OSR2, OVOL1, PAX1, PAX2, PAX8, PEG3, PLAG1, PLAGL2, POU6F1, PRDM15, PRDM9, PROX2, PTF1A, PURB, Q09YL7, RBAK, RBPJ, RBPJL, RFX2,
RFX4, RFX5, RFX6, RLF, SALL1, SALL4, SCRT1, SCRT2, SCX, SIM1, SIX6, SKIL, SKOR2, SMAD2, SMAD4, SMAD5, SMAD9, SNAI2, SP110, SP2, SP4, SP5, SP9, SPIB, SPIC,
ST18, STAT5A, STAT5B, TBR1, TBX10, TBX18, TBX2, TBX22, TBX6, TCF12, TCF21, TCF23, TCF24, TCF3, TCF7, TCF7L1, TCFL5, TEF, TFDP1, TFEB, TFEC, TP63, TSHZ3, XBP1, ZBTB11,
ZBTB18, ZBTB3, ZBTB38, ZBTB40, ZBTB42, ZBTB44, ZBTB49, ZBTB7B, ZBTB7C, ZBTB8A, ZBTB8B, ZBTB9, ZEB1, ZFP37, ZFP69, ZFP90, ZFX, ZHX2, ZHX3, ZIC1, ZIC2, ZIC3, ZIC5, ZKSCAN1, ZKSCAN2,
ZKSCAN4, ZKSCAN5, ZKSCAN7, ZNF114, ZNF135, ZNF143, ZNF146, ZNF165, ZNF174, ZNF177, ZNF18, ZNF181, ZNF19, ZNF197, ZNF202, ZNF205, ZNF211, ZNF219, ZNF248, ZNF263, ZNF274, ZNF280B, ZNF280C, ZNF300, ZNF304,
ZNF311, ZNF324, ZNF33B, ZNF34, ZNF341, ZNF354A, ZNF383, ZNF389, ZNF397, ZNF404, ZNF408, ZNF420, ZNF436, ZNF454, ZNF502, ZNF507, ZNF518A, ZNF518B, ZNF548, ZNF557, ZNF567, ZNF568, ZNF570, ZNF572, ZNF599,
ZNF614, ZNF619, ZNF621, ZNF623, ZNF648, ZNF660, ZNF691, ZNF7, ZNF70, ZNF774, ZNF787, ZNF79, ZNF792, ZNF793, ZNF81, ZNF879, ZNF892, ZSCAN20, ZSCAN23, ZSCAN26, ZSCAN30, ZSCAN4

Genes annotated directly: enables, IEA (116):
- SIX3 (SIX homeobox 3)
- POU2F2 (POU class 2 homeobox 2)
- CDX1 (caudal type homeobox 1)
- PBX1 (PBX homeobox 1)
- ATF2 (activating transcription factor 2)
- SP1 (Sp1 transcription factor)
- FOXP3 (forkhead box P3)
- STAT1 (signal transducer and activator of transcription 1)
- ZFP91 (ZFP91 zinc finger protein, atypical E3 ubiquitin ligase)
- LHX1 (LIM homeobox 1)
- POU2F1 (POU class 2 homeobox 1)
- TFAP2C (transcription factor AP-2 gamma)
- PRRX1 (paired related homeobox 1)
- TCF15 (transcription factor 15)
- TFAP2D (transcription factor AP-2 delta)
- SOX14 (SRY-box transcription factor 14)
- PAX4 (paired box 4)
- IRX3 (iroquois homeobox 3)
- HOXD12 (homeobox D12)
- POU3F1 (POU class 3 homeobox 1)
- IRX2 (iroquois homeobox 2)
- MKX (mohawk homeobox)
- SREBF1 (sterol regulatory element binding transcription factor 1)
- ARID3C (AT-rich interaction domain 3C)
- VSX1 (visual system homeobox 1)
- NKX2-5 (NK2 homeobox 5)
- ETS1 (ETS proto-oncogene 1, transcription factor)
- RELA (RELA proto-oncogene, NF-kB subunit)
- SOX4 (SRY-box transcription factor 4)
- MLXIPL (MLX interacting protein like)
- HESX1 (HESX homeobox 1)
- POU3F2 (POU class 3 homeobox 2)
- HOXD9 (homeobox D9)
- PPARD (peroxisome proliferator activated receptor delta)
- KLF4 (KLF transcription factor 4)
- IRX6 (iroquois homeobox 6)
- LHX3 (LIM homeobox 3)
- TLX2 (T cell leukemia homeobox 2)
- CLOCK (clock circadian regulator)
- DLX6 (distal-less homeobox 6)
- HOXD10 (homeobox D10)
- HNF4A (hepatocyte nuclear factor 4 alpha)
- IRX5 (iroquois homeobox 5)
- NR5A1 (nuclear receptor subfamily 5 group A member 1)
- CDX4 (caudal type homeobox 4)
- EBF4 (EBF family member 4)
- IRX1 (iroquois homeobox 1)
- ALX1 (ALX homeobox 1)
- HOXC9 (homeobox C9)
- NR1H3 (nuclear receptor subfamily 1 group H member 3)
- MEOX2 (mesenchyme homeobox 2)
- HOXB9 (homeobox B9)
- DACH1 (dachshund family transcription factor 1)
- HOXA10 (homeobox A10)
- A0AAA9T7D1
- GSC (goosecoid homeobox)
- SOX17 (SRY-box transcription factor 17)
- HOXA6 (homeobox A6)
- LOC132344459 (short stature homeobox protein)
- DBX1 (developing brain homeobox 1)
- TAL2 (TAL bHLH transcription factor 2)
- ISL1 (ISL LIM homeobox 1)
- HOXA4 (homeobox A4)
- NKX2-3 (NK2 homeobox 3)
- PPARA (peroxisome proliferator activated receptor alpha)
- OTP (orthopedia homeobox)
- HOXC4 (homeobox C4)
- POU3F4 (POU class 3 homeobox 4)
- HOXB6 (homeobox B6)
- NHLH1 (nescient helix-loop-helix 1)
- DLX5 (distal-less homeobox 5)
- HOXD8 (homeobox D8)
- ANHX (anomalous homeobox)
- ISL2 (ISL LIM homeobox 2)
- A0ABI0P484
- CDX2 (caudal type homeobox 2)
- NPAS2 (neuronal PAS domain protein 2)
- SOX11 (SRY-box transcription factor 11)
- IRF7 (interferon regulatory factor 7)
- MEIS1 (Meis homeobox 1)
- PKNOX1 (PBX/knotted 1 homeobox 1)
- HOXD4 (homeobox D4)
- HOXC12 (homeobox C12)
- HOXC13 (homeobox C13)
- THRB (thyroid hormone receptor beta)
- PCBP1 (poly(rC) binding protein 1)
- MNX1 (motor neuron and pancreas homeobox 1)
- VEZF1 (vascular endothelial zinc finger 1)
- DLX3 (distal-less homeobox 3)
- MITF (melanocyte inducing transcription factor)
- PBX3 (PBX homeobox 3)
- BHLHE41 (basic helix-loop-helix family member e41)
- ZNF579 (zinc finger protein 579)
- YY1 (YY1 transcription factor)
- FOXC1 (forkhead box C1)
- NR2E1 (nuclear receptor subfamily 2 group E member 1)
- ZNF609 (zinc finger protein 609)
- MEOX1 (mesenchyme homeobox 1)
- ALX4 (ALX homeobox 4)
- IRX4 (iroquois homeobox 4)
- THRA (thyroid hormone receptor alpha)
- HOXB3 (homeobox B3)
- HLX (H2.0 like homeobox)
- DLX1 (distal-less homeobox 1)
- HHEX (hematopoietically expressed homeobox)
- MEF2D (myocyte enhancer factor 2D)
- SOX12 (SRY-box transcription factor 12)
- DBX2 (developing brain homeobox 2)
- NR1H2 (nuclear receptor subfamily 1 group H member 2)
- NKX2-1 (NK2 homeobox 1)
- A0AAA9TJU8
- CUX1 (cut like homeobox 1)
- PRDM12 (PR/SET domain 12)
- GSX1 (GS homeobox 1)
- PITX2 (paired like homeodomain 2)
- UNCX (UNC homeobox)

Genes annotated directly: enables, IBA; IEA (39):
ARNT2, BHLHE40, E2F1, EGR2, ELK1, ETV6, FOXC2, FOXE1, FOXI3, FOXK1, FOXO6, GATA6, GCM1, GCM2, HAND1, HNF1B, IRF3, JUN, KLF2, LEF1, MAZ, NPAS4, NR4A2, NR4A3, OLIG2,
PROX1, SMAD1, SMAD3, SNAI3, SOX10, SOX8, SOX9, SREBF2, STAT2, STAT6, TBX20, TBX21, USF1, ZEB2

Genes annotated directly: enables, IEA; ISS; IBA (5):
TFE3, GATA3, IRF5, CEBPB, NKX3-1

Genes annotated directly: enables, ISS; IBA; IEA (4):
MEF2A MEF2C MYC NR4A1

Shown not to apply (1):
- DMRTC2 (DMRT like family C2): enables, IBA

Further genes annotated to more specific terms (182):
KLF6, KLF8, FOXJ2, SNAI1, DDIT3, ATF5, ETV3, ESRRG, PAX5, AEBP1, HIC1, IRF4, ZNF613, ETV5, ASCL5, LITAF, RARA, TBX15, ZNF652, TNFRSF6B, NR3C1, TGIF1, FOXP2, PPARG, NFIA,
MLXIP, IKZF3, TFCP2, FOXP4, E2F2, RORB, UBP1, MYT1L, NR1I3, A0A3Q1LQF9, ZBTB10, THAP11, ABHD2, WT1, RXRG, SAMD7, ZGPAT, NR2F6, ESR2, PDE3A, USF3, NR2C1, MEIS2, KMT2D, ZBTB37,
OR51E2, E4F1, RXRB, NFAT5, ZNF555, HSF1, AR, ELK3, VDR, RESTB, ZNF580, HES6, ZBTB5, VSX2, FOXR1, NR1D2, RORA, PRDM5, CC2D1A, PRDM2, RARB, ESR1, CASZ1, SOX30, ZNF605,
ZNF395, ZNF746, SOX21, ZC3H11A, TGIF2, ZBTB26, BCL11A, RREB1, GTF2IRD1, RXRA, NR2F1, ATF4, NR2F2, ZNF688, ZBTB34, CREBRF, MYNN, LOC781679, ZBTB24, NR5A2, PBX4, ZBTB6, NACC2, FEZF1, MEIS3,
LOC100296121, ZBTB17, ZNF212, GABPA, INSM1, ZNF134, ZBTB21, NFATC3, HNF4G, TRPS1, RFXAP, NR6A1, ZBTB14, ZBTB4, SOX15, ZNF175, NR1I2, ZBTB32, NFIC, ZBED4, ASCL1, GMEB1, ZBTB39, ZFY, ZNF829,
REPIN1, TFAP2E, PRDM1, NFKB2, ZNF148, NR1H4, SOX1, REL, ZNF217, ZNF750, AHRR, ATF6, KCNIP3, HEY2, BCL6, G3N1X6, ZBTB2, EBF1, PGR, ZNF354C, GPER1, TFDP2, ESRRB, GRHL3, ESRRA,
ZNF639, ZSCAN21, SOX7, ZNF76, ZNF711, NKRF, ELF3, ZNF276, RARG, ZBTB46, JDP2, RORC, ZBED2, FOXH1, NR2E3, FOSB, PRDM16, GRHL1, NR1D1, FOXP1, ZBTB12, ELK4, ZC3H8, ZNF281, ZNF512B,
CREB3L2, ATF6B, CTCFL, NFIL3, SRY, GRHL2, MLX

Identifier: GO:0000981
Synonyms: RNA polymerase II transcription factor activity, sequence-specific DNA binding; RNA polymerase II transcription factor activity, sequence-specific transcription regulatory region DNA binding; sequence-specific DNA binding RNA polymerase II transcription factor activity
Parent terms: is a DNA-binding transcription factor activity
Child terms with annotated genes: DNA-binding transcription repressor activity, RNA polymerase II-specific (183); DNA-binding transcription activator activity, RNA polymerase II-specific (283); nuclear receptor activity (53)
